Organism: Homo sapiens
Source: Harmonizome dataset GO Biological Process Annotations 2023
Set type: biological process
Association: gene-biological process associations from curated gene annotations
Measurement: association by literature curation

Genes (16):
- RAB20 (RAB20, member RAS oncogene family)
- RAB43 (RAB43, member RAS oncogene family)
- RAB31 (RAB31, member RAS oncogene family)
- MCOLN1 (mucolipin TRP cation channel 1)
- CORO1A (coronin 1A)
- SLC4A7 (solute carrier family 4 member 7)
- RAB32 (RAB32, member RAS oncogene family)
- RAB34 (RAB34, member RAS oncogene family)
- RAB38 (RAB38, member RAS oncogene family)
- MREG (melanoregulin)
- RAB39A (RAB39A, member RAS oncogene family)
- RAB14 (RAB14, member RAS oncogene family)
- PIKFYVE (phosphoinositide kinase, FYVE-type zinc finger containing)
- RAB7A (RAB7A, member RAS oncogene family)
- SRPX (sushi repeat containing protein X-linked)
- SLAMF8 (SLAM family member 8)

Gene set: phagosome maturation
A process that is carried out at the cellular level which results in the arrangement of constituent parts of a phagosome within a cell. Phagosome maturation begins with endocytosis and formation of the early phagosome and ends with the formation of the hybrid organelle, the phagolysosome. (Gene Ontology, GO_0090382)
Link: http://amigo.geneontology.org/amigo/term/GO_0090382
